Organism: Homo sapiens
Source: Alliance of Genome Resources disease annotations
Evidence codes: IAGP association of genotype and phenotype; IDA direct assay; IEP expression pattern

Associated genes (13):
- IL17F (interleukin 17F): marker, IEP PMID:22847545; IEP PMID:28875310 | implicated, IAGP PMID:24164796
- CHIT1 (chitinase 1): implicated, IDA PMID:19307157 | marker, IEP PMID:26635870
- TNF (tumor necrosis factor): implicated, IAGP PMID:20650301
- TLR2 (toll like receptor 2): implicated, IAGP; IAGP PMID:18177245
- GGT1 (gamma-glutamyltransferase 1): marker, IEP PMID:1680936
- HLA-DRB1 (major histocompatibility complex, class II, DR beta 1): implicated, IAGP PMID:19698125; IAGP PMID:20353806; IAGP PMID:20003324
- LTA (lymphotoxin alpha): implicated, IAGP
- NOD2 (nucleotide binding oligomerization domain containing 2): implicated, IAGP PMID:20350193
- SLC11A1 (solute carrier family 11 member 1): implicated, IAGP PMID:10608779; IAGP PMID:11791966; IAGP PMID:15755200
- TLR1 (toll like receptor 1): implicated, IAGP; IAGP PMID:17548585
- CXCL8 (C-X-C motif chemokine ligand 8): implicated, IAGP PMID:30303246
- FLG (filaggrin): implicated, IAGP PMID:33047146
- IL17A (interleukin 17A): marker, IEP PMID:22641009; IEP PMID:28875310

Shown not to apply (1):
- IL17F : not implicated, IAGP PMID:25431761

Further genes annotated to more specific terms (7):
MBL2 CD163 C3 HLA-DQA1 TAP2 CFB IL27

Disease: leprosy
A primary bacterial infectious disease that results in infection located in superficial peripheral nerves, located in skin, located in mucous membranes of the upper respiratory tract, located in anterior chamber of the eyes, or located in testes, has material basis in Mycobacterium leprae, which is transmitted by aerosol spread from infected nasal secretions to exposed nasal and oral mucosa. The infection has symptom skin lesions, has symptom sensory loss, has symptom motor loss and has symptom eye damage.
Identifier: DOID:1024
Synonyms: Hansen's disease; Hansen disease; Leprosies; TLR1-RELATED CONDITION
Parent terms: is a primary bacterial infectious disease; is a testicular disease; is a eye disease; is a peripheral nervous system disease; is a Mycobacterium Infections; is a upper respiratory tract disease
Child terms with annotated genes: lepromatous leprosy (7); Paucibacillary Leprosy (2)
